Metabolism of lipids
Rattus norvegicus, Reactome, Enrichment Map gene sets

Identifier: R-RNO-556833.1
Note: members projected from human orthologs

Genes (607):
Pi4k2b, Rpp14, Cyp3a9, Plekha2, Cyp24a1, Hexa, Acot1, Mmaa, Cyp3a2, Hsd3b1, Bmx, Med1, Osbpl1a, Pld2, Enpp6, Chpt1, Mtm1, St3gal3, Idi1, Ptgds, Fitm2, Crot, Pi4k2a, Slc22a5, Tbl1x,
Mcee, Mvk, Hsd17b3, Fdx2, Star, Hmgcl, Inpp5f, Acaca, Lta4h, Fads1, Sgms2, Sbf1, Etnppl, Hsd17b14, Ncoa2, Arsi, M6pr, Cbr1, Chat, Cpt1b, Fdps, Ldlrap1, Tm7sf2, Asah2, Sumo2,
Cept1, Pik3r1, Mbtps1, Mboat1, Pnpla8, Agps, Alpi, Slc44a2, Abcg2, Arsg, Glb1l, Glb1l2, Srd5a2, Acsbg2, Miga1, Hsd17b4, Pnpla4, Hmgcll1, Acss3, Inpp5k, Pla2g4b, Ptges3, Selenoi, St6galnac5, Arf1,
Pip5k1c, B4galnt1, Stard5, Cds1, Ncor2, Aacs, Cyp11a1, Dhrs7b, Mogat2, St3gal5, Sgpl1, Smarcd3, Pip4k2b, Agpat2, Chka, Lpin2, Rxra, Stard10, Acsl1, Sgpp1, Aloxe3, Plekha5, Slc51a, Morc2, Liph,
Cyp1b1, Pip5k1b, Prkab2, St6galnac6, Oxct1, Mecr, Cyp46a1, Cyp8b1, Slco1b2, Rufy1, Lhb, Smpd1, Pitpnm1, Pik3c2g, Pip4k2c, Gc, Pla2g3, Acbd6, Pi4kb, Plaat5, Slco1a4, Ptgis, Sin3a, Hsd3b7, Ube2i,
Mtmr14, Mlycd, Slc27a5, Cyp4f4, Cyp11b3, Pla2g2d, Tnfaip8l3, Srd5a3, Gpd1, Hexb, Pik3r2, Vdr, Acbd5, Gpam, Fabp6, Mogat1, Cpt1a, Elovl7, Fa2h, Hsd3b5-ps1, Sptssa, Pik3cd, Aldh3b1, Sts, Osbpl3,
Pik3ca, Gnpat, Tpte2, Fabp4, Ppt1, Pla2g4d, Hsd3b5, Acox1, Lipi, Cerk, Plbd1, Bdh2, Acsf2, Tbxas1, Scd2, Gpx2, Hsd17b7, Pld6, Tgs1, Gla, Acaa2, Fut1, Agmo, Agk, Acot11,
Fabp7, Pip4k2a, Neu2, Dgat1, Ptges, Stard3nl, Plaat3, Ctsa, Gykl1, Acox3, Osbpl7, Cyp4f1, Ran, Nudt19, Gk2, Acat1, Pik3cb, Gal3st1, Alb, Akr1d1, Hpgds, Chd9, Cyp2j16, Acsf3, Acer1,
Pla2g12a, Ppard, Cyp11b1, Pten, Hacl1, Hadha, Cds2, Smpd4, Abcb11, Arsa, Acoxl, Lbr, Lrp2, Stard4, Elovl1, Lss, Ltc4s, Asah1, Crls1, Lpin3, Mfsd2a, Pik3r4, Plpp6, Hsd3b, Arv1,
Sin3b, Pik3c3, Plekha8, Mfsd2b, Pik3cg, Osbpl8, Tmem86b, Acaa1b, Pcyt2, Hacd4, Gstm4, Cyp7a1, Alox15b, Osbpl5, Slc44a1, Cers6, Mvd, Degs2, Cers4, Elovl5, Pctp, Csnk2a2, Fdx1, Acsl3, Pitpnb,
Pik3r6, Osbpl2, Pip5k1a, Ddhd2, Hadh, Pla2g4a, Acox2, Hsd17b1, Acot7, Smpd3, Srebf1, Neu4, Arsk, Pcca, Dgat2, Ocrl, Dhcr7, Cyp3a62, Cyp7b1, Ormdl1, Mtmr7, Plpp2, Chkb, Pla2g4c, Them5,
Scap, Stard7, Plpp1, Acadl, Mapkapk2, Hsd17b12, Alox12, Slc51b, Etnk2, Hmgcs1, Acot3, Pcyt1b, Abhd3, Hacd3, Pla2g5, Cers2, Phospho1, B4galt6, Mid1ip1, Cyp4b1, Cubn, Kdsr, Cbr4, Inpp5j, Osbpl6,
Gpat2, Cyp2u1, Hsd3b2, Plekha4, Agpat5, Osbpl9, Acad11, Ugcg, Thrsp, Pla2g15, Fitm1, Samd8, Lpcat3, Cyp2j3, Fads2, Gba1, Acadm, Stard3, Sptlc3, Dpep2, Cpne1, Pitpnm3, Pemt, Idi2l3, Cidea,
Pikfyve, Pgp, Neu1, Arsj, Hao2, B3galnt1, Ndufab1, Cpne7, Pik3c2a, Cyp17a1, Mtmr4, Stard6, Awat2, Cyp27b1, Hdac3, Kpnb1, Ggt5, Ptgs2, Acot8, Dgat2l6, Cyp2c66, Csnk2a1, Tspoap1, Hpgd, Ggt1,
Slc10a1, Acadvl, St3gal2, Slc10a2, Cyp2r1, Sgms1, Synj2, Acer3, Sphk1, Acot9, Fut2, Dpep1, Ptdss2, Srd5a1, Lpin1, Lpcat1, Cyp4f18, Nsdhl, Akr1c2, Fasn, Mtmr6, Mboat2, Pla2g4e, Neu3, Spns2,
Gpx4, Pla1a, Gpat3, Sc5d, Ncoa1, Akr1b10, Awat1, Decr2, Gpd1l, Cyp1a1, Cga, Abcd1, Osbpl10, Acsl5, Acat2, Akr1b7, Agpat4, Pnpla6, Cpne6, Ptgs1, Galc, Pla2g4f, Acot5, Etnk1, Cyp4a2,
B3galt4, Gba3, Sumf1, Acot13, Ormdl2, Pld1, Ddhd1, Acp6, Lpcat4, Inpp4b, Tecr, Lclat1, Acsl6, B4galt5, Pla2g2a, Sumf2, Cyp4a3, Inpp5e, Acly, Oxct2a, Rab5a, Cyp4a8, Acsbg1, Prkag2, Osbp,
Slc25a20, Mcat, Slc44a3, Akr1b1, Akr1c1, Acer2, Agpat3, Pias4, Far1, Hadhb, Lgmn, Serpina6, Them4, Slc44a4, Hmgcr, Tspo, Plekha3, Cyp39a1, Gde1, Abhd4, Fdft1, Pon1, Pi4ka, Pla2r1, Pccb,
Elovl3, Agpat1, Hsd11b2, Tafazzin, Elovl2, Aldh3a2, Mmut, Amacr, Tbl1xr1, Gpat4, Sptlc1, Acads, Cyp1a2, Slc44a5, Acbd4, Plaat1, Plpp3, Pnpla2, Cyp11b2, Alox15, Sptlc2, Carm1, Cyp21a1, Ephx2, Enpp7,
Eci1, Mtmr2, Miga2, Ch25h, Fig4, Acot12, Ppara, Rab14, Inpp4a, Ptges2, Ggps1, Arsb, Csnk2b, Tnfaip8l1, Alox5ap, Pik3r5, Cidec, Pik3c2b, Cyp4f40, Arsl, Gm2a, Far2, Cyp51, Mtmr3, Ppt2,
Vac14, Cers3, Abcc3, Sphk2, Plekha1, Tnfaip8l2, Mtmr9, Pnpla3, Alox12b, Hsd17b8, Psap, Hsd17b11, Crebbp, Ehhadh, Baat, Gpx1, Lpgat1, Tnfaip8, Cyb5b, Fabp12, Msmo1, Alox5, Echs1, Hacd1, A4galt,
Sgpp2, Acsl4, St8sia5, Rab4a, Cyp3a23-3a1, Dhcr24, Cyp2d4, Gk, Pomc, Abcc1, Glb1, Gba2, Cyp3a18, Acot4, Mgll, Fabp3, Cyp19a1, Pmvk, Degs1, Ebp, Pla2g10, Ptpn13, Cdipt, Tecrl, Fdxr,
Pitpnm2, Mtmr12, Fabp5, Cyp27a1, Hmgcs2, B3gnt5, Mtmr1, Sacm1l, Gpd2, Eci2, Slc27a2, Pla2g6, Phyh, Fabp1, Decr1, Plekha6, Cpne3, Plb1, Pcyt1a, Pecr, Hsd17b13, Ptdss1, Elovl6, Acot2, Sqle,
Lpcat2, Cyp2e1, Synj1, Crat, Srebf2, Bdh1, Inpp5d, Cyp4a1, Dbi, Pon2, Pnpla5, Hsd17b2, Ugt8, Pip4p1, Cpt2, Ormdl3, Faah, Inppl1, Fabp2, Scp2, Hsd11b1, Pla2g2f, Pik3r3, Smpd2, Nr1h4,
Fabp9, Glb1l3, Aldh3b2, Arf3, Pon3, Cers5, Pla2g1b
